Golgi to endosome transport (GO:0006895)
Drosophila melanogaster, FlyEnrichr library GO Biological Process GeneRIF Predicted zscore

Set type: genes predicted for the term from their co-expression with genes already linked to it

Genes (35):
trr, aop, Klp61F, pav, BubR1, Pngl, Iswi, ncd, emb, vimar, Vang, cpa, ena, Spc105R, Pi3K92E, mop, cpb, Sym, Cul4, pds5, Nup154, SMC1, scra, sax, Nup214,
dos, Ge-1, scny, step, loco, cnk, mst, Sec6, mei-41, Patj
